# Stat6 (signal transducer and activator of transcription 6) (part 4 of 4)

Organism: Mus musculus
Source: UniBind robust binding sites
Method: ChIP-seq peaks with a well-placed motif match, within 1000 bases of a transcription start site; from most of the collection's experiments

Genes with a site, most supported first, continued:
Snrnp48, Txndc5, ENSMUSG00000114662, ENSMUSG00000114723, Gm48570, Tmem170b, Gfod1, Gm47460, Cap2, ENSMUSG00000114752, Kif13a, Tpmt, Kdm1b, Dek, Iars1, Gm25394, Spin1, Gm26651, Uimc1, Gm47816, Grk6, Tifab, Il9, Gm47918, Ctla2a,
Gm49391, Gm47584, Gm47587, ENSMUSG00000089854, Gm47418, Ercc6l2, Cdk20, ENSMUSG00000113696, Slc71a2, ENSMUSG00000110393, Zfp459, Zfp87, Gm26965, D030007L05Rik, Sdha, Ccdc127, Zfp72, Gm47467, Gm48078, Arb2a, Cetn3, ENSMUSG00000097793, Mef2c, Ccnh, Edil3,
ENSMUSG00000089940, Rps23, Zfyve16, Mtx3, A630019I02Rik, Scamp1, F2rl2, Iqgap2, ENSMUSG00000097932, Ankra2, ENSMUSG00000114414, ENSMUSG00000114282, Ccdc125, Kdg4, Gm37830, Gm41043, Mast4, ENSMUSG00000047643, Srek1, Cwc27, Srek1ip1, ENSMUSG00000042590, Dimt1, Gm48684, Smim15,
Ercc8, Ndufaf2, Elovl7, Pde4d, Mir1904, Ncf2-rs, ENSMUSG00000114361, Gm48876, Gm48879, Mtrex, Dhx29, Ccno, Mcidas, Gpx8, ENSMUSG00000114715, A430090L17Rik, Parp8, Gm18945, Gm17509, Mrps30, ENSMUSG00000097411, Hmgcs1, Nim1k, Dnase1l3, Kctd6,
Gm48437, Gm48857, ENSMUSG00000114586, Top2b, Nr1d2, Gm48781, Kcnk5, Nudt13, Ppp3cb, 1810062O18Rik, ENSMUSG00000095087, Zswim8, Vcl, Adk, Lrmda, Anxa11, Gm7565, Hesx1, Il17rd, Ccdc66, Selenok, Gnl3, Uqcc5, Bap1, Phf7,
Capn7, Sh3bp5, Hacl1, Btd, Gm49387, Timm23, Parg, A930038B10Rik, Ghitm, ENSMUSG00000089901, Gm17173, Cgrrf1, ENSMUSG00000061510, Samd4, Gm18811, Gch1, Gm24378, Wdhd1, Socs4, Gm49150, Mapk1ip1l, ENSMUSG00000114977, Gm49189, Lgals3, Ktn1,
Osgep, Hnrnpc, Gm43766, Trav6n-6, ENSMUSG00000105501, Slc7a7, ENSMUSG00000096030, Haus4, Cebpe, Mdp1, Gzmb, Parp4, Gm49361, Micu2, ENSMUSG00000097303, Cab39l, Setdb2, Defb42, Fdft1, Neil2, Blk, 9630015K15Rik, Msra, Extl3, Pbk,
Dpysl2, Gm5464, Ppp2r2a, ENSMUSG00000098365, ENSMUSG00000114621, Ccar2, Pdlim2, Polr3d, Mir320, Nudt18, Gm4251, Fndc3a, Lpar6, Sucla2, Gm49165, Gm49164, Gm4278, Lcp1, ENSMUSG00000089733, Gm49200, Mtrf1, Pcdh17, Gm49199, Dock9, Gm9395,
Gm54621, Rimoc1, Gm2093, Gm10250, ENSMUSG00000115116, ENSMUSG00000088749, Cplane1, Nadk2, Lmbrd2, Skp2, Capsl, Golph3, 1810049J17Rik, Basp1, Gm5468, Otulin, Otulinl, ENSMUSG00000115012, Vps13b, ENSMUSG00000115127, Gm34529, Zfp706, Gm26766, Ncald, Rrm2b,
ENSMUSG00000115249, Gm49090, Atp6v1c1, Gm49254, ENSMUSG00000097232, Eif3e, Emc2, Gm10373, Pkhd1l1, Mir1907, Eif3h, Rad21, Dscc1, Mrpl13, Gm24041, Tyw2, Ndufb9, Tatdn1, Mtss1, Gm7708, Gm49498, ENSMUSG00000116289, St3gal1, Peg13, Chrac1,
Arc, 4933427E11Rik, Jrk, Them6, ENSMUSG00000100880, Top1mt, Gfus, Zfp707, ENSMUSG00000116120, Puf60, Fbxl6, Slc52a2, Gpt, Lrrc14, Recql4, Zfp251, Rpl8, Zfp647, Apol7e, Myh9, Eif3d, Cyth4, Sh3bp1, Gm49510, Triobp,
H1f0, Gm49544, Eif3l, Gm10863, Pick1, Sun2, Gm16576, Pdgfb, Mief1, Gm17597, Polr3h, n-R5s41, Gm20324, Serhl, Cyb5r3, Gm49463, Pacsin2, Ttll1, Mcat, Tspo, Gtse1, Tbc1d22a, Brd1, ENSMUSG00000093394, Trabd,
1810021B22Rik, Selenoo, Plxnb2, Mir6958, Alg10, Mir7648, Ano6, ENSMUSG00000097643, 4833422M21Rik, Scaf11, Endou, Asb8, Cacnb3, Tuba1b, ENSMUSG00000116223, Nckap5l, Bcdin3d, Gm25897, Dazap2, ENSMUSG00000097093, Slc4a8, Acvrl1, Nr4a1, Spryd3, Sp1,
Map3k12, Cbx5, Hnrnpa1, Nfe2, Mefv, Gm20695, Pam16, Coro7, Nmral1, Ubald1, Mgrn1, Mettl22, Nubp1, Rmi2, Bfar, Pphln1-ps1, Gm49517, Dnm1l, Fgd4, Snap29, Pi4ka, Scarf2, AA914427, Dgcr6, Cdc45,
Ufd1, Klhl24, Cyp2ab1, Ap2m1, Polr2h, Tra2b, Dgkg, Mir28a, ENSMUSG00000098403, Apod, Ncbp2, Ncbp2as2, Bex6, ENSMUSG00000116957, Tnk2, Gm49728, Kpna1, ENSMUSG00000086324, Polq, Adprh, ENSMUSG00000097576, Cd80, 4932412D23Rik, Zbtb20, Usf3,
Sidt1, Spice1, Btla, BC016579, Tagln3, Abhd10, Trat1, Cip2a, Dzip3, Cd47, Gm29686, Cep97, Pcnp, Nit2, ENSMUSG00000097876, Tbc1d23, Cmss1, Cpox, Arl6, 4930547E14Rik, Gm25986, 4930453N24Rik, Chmp2b, Nrip1, Gm45029,
Mir155hg, Gabpa, Atp5pf, Cct8, B130034C11Rik, Gm22808, Bach1, Krtap19-9b, Scaf4, Cfap298, ENSMUSG00000116607, ENSMUSG00000065811, Gm7860, Gart, Itsn1, Cryzl1, Mrps6, Slc5a3, Gm49711, Smim11, ENSMUSG00000116846, ENSMUSG00000085329, ENSMUSG00000117324, B230307C23Rik, ENSMUSG00000097874,
A630089N07Rik, ENSMUSG00000116941, Tfb1m, 1700102H20Rik, Ezr, Rsph3a, Gm1604a, Mpc1, Gm5491, 4930452A19Rik, Igf2r, ENSMUSG00000089525, Mrpl18, Tcp1, Pdcd2, BC002059, Zfp52, 9330136K24Rik, Zfp948, Zfp983, ENSMUSG00000117070, Zfp229, Zfp995, Zfp943, Zfp942,
Zfp40, Gm7912, Flywch1, Gm16275, Flywch2, Srrm2, Elob, Prss32, Prss30, Gm50070, Tsc2, Nthl1, Zfp598, Hagh, Fahd1, Mapk8ip3, Jpt2, Ift140, Cramp1, Unkl, Rhot2, Capn15, Fam234a, Luc7l, Dusp1,
Gm50275, Bnip1, Gm17382, Phf1, Ggnbp1, Bak1, Nudt3, Rps10, ENSMUSG00000087387, Gm49804, Taf11, Def6, ENSMUSG00000087693, Trp53cor1, Gm50068, BC004004, Glo1, Tmprss3, ENSMUSG00000013562, Zfp871, ENSMUSG00000091968, Zfp799, Zfp870, Zfp763, Zfp81,
Adamts10, Hnrnpm, Daxx, BC051226, Rgl2, ENSMUSG00000092512, AA388235, Rxrb, H2-DMa, Gm20496, Btnl1, Gpsm3, Gm20461, 1110038B12Rik, Gm25744, Hspa1b, Csnk2b, Gpank1, H2-Q7, H2-T22, Gm6034, H2-T10, ENSMUSG00000092277, Trim39, Polr1has,
Polr1h, Cenpq, Mmut, Cd2ap, ENSMUSG00000070209, Slc29a1, Gm16172, Vegfa, Mrps18a, Mad2l1bp, Gtpbp2, Abcc10, Dnph1, Mir6976, Mrpl2, Klc4, Mea1, Klhdc3, Frs3, Gm21981, Tfeb, Lrfn2, Gm5094, Zfp119a, Zfp959,
Yju2, Gm16712, Mpnd, Dpp9, Uhrf1, Catsperd, Lonp1, Fbxl17, Pja2, Txndc2, Gm20703, Tgif1, Gm41611, Myl12b, Myl12a, Gm49909, Gm49910, Lpin2, Spdyaos, Ypel5, Lclat1, Spast, Ttc27, Fam98a, Qpct,
Hnrnpll, Gm23125, Dhx57, Morn2, Sos1, Thumpd2, Dync2li1, Gm49969, 1110020A21Rik, Prepl, Camkmt, Srbd1, Gm18832, Gm15978, Calm2, ENSMUSG00000117361, Msh6, Fbxo11, Ppp1r21, Mettl4, 2700099C18Rik, Gm1976, Map3k8, 4833419F23Rik, Zfp438,
Mir1893, Gm28529, Wac, ENSMUSG00000117505, Thoc1, Rock1, Mib1, Ttc39c, Gm49970, Rnf138, Ino80c, ENSMUSG00000095437, Pik3c3, Ammecr1l, ENSMUSG00000097710, Fam13b, Brd8, Kif20a, Cdc23, Reep2, Nrg2, Cystm1, Tmco6, Wdr55, Pcdhac2,
Pcdhgb6, ENSMUSG00000103081, Dele1, 1700086O06Rik, Rnf14, Gm23205, Gnpda1, Arhgap26, Nr3c1, Yipf5, Ythdc2, Pggt1b, Tmed7, Eif1a, Commd10, ENSMUSG00000117588, Csnk1g3, 9330117O12Rik, Gramd2b, Phax, Aldh7a1, Lmnb1, Marchf3, C330018D20Rik, Isoc1,
Gm4841, Gm50237, Iigp1, Rbm22, Cd74, Arsi, Arhgef37, Fech, ENSMUSG00000114210, Gm50228, Chmp1b, Gm50169, Impa2, Mex3c, Acaa2, ENSMUSG00000118294, Smad2, Katnal2, Pstpip2, Adnp2, Gm50211, Gm50292, Gm30889, Cyb5a, Gm50404,
Cd226, Gm45871, 1810055G02Rik, Gm36608, Gm2141, Kmt5b, Aldh3b1, Rad9a, Gm30082, Clcf1, ENSMUSG00000117873, Slc29a2, Brms1, Rab1b, 4930481A15Rik, Drap1, AI837181, Ccdc85b, Rnaseh2c, Kcnk7, Frmd8, Dpf2, Gm42067, Capn1, Gm52998,
Cdca5, Zfpl1, Gm50198, Rasgrp2, Nrxn2, Gm14965, Ccdc88b, Ppp1r14b, Dnajc4, Atl3, Taf6l, Bscl2, Ubxn1, ENSMUSG00000118100, ENSMUSG00000118330, A430093F15Rik, Ms4a20, Ms4a19, Ms4a4a, ENSMUSG00000099757, Stx3, Or10q3, Osbp, Gm50348, Psat1,
Gnaq, Vps13a, ENSMUSG00000046388, ENSMUSG00000099316, Ostf1, Nmrk1, ENSMUSG00000118047, 2410080I02Rik, Smc5, Ptar1, Gm50121, Glis3, ENSMUSG00000068466, Ranbp6, Il33, Asah2, Lipo3, ENSMUSG00000118513, Lipa, Ifit1, Ifit1bl2, Gm50173, Pcgf5, Kif11, Exoc6,
Myof, Cep55, ENSMUSG00000069554, ENSMUSG00000118335, Pdlim1, Frat1, R3hcc1l, Got1, Entpd7, Mrpl43, Twnk, Sfxn3, Trim8, Slk, Mxi1, Smndc1, ENSMUSG00000117768, Dusp5, Tcf7l2, Trub1, ENSMUSG00000110210, ENSMUSG00000043623, Fam204a, ENSMUSG00000092655, Eif3a,
Sfxn4, Meig1, Fam107b, ENSMUSG00000081889, Mcm10, Optn, Camk1d, Gm13391, Celf2, ENSMUSG00000103570, Itih5, ENSMUSG00000083900, Gm36932, Pfkfb3, Il15ra, Trdmt1, Cacnb2, ENSMUSG00000075525, Dnajc1, Commd3, 4921504E06Rik, Otud1, Etl4, Arhgap21, Gm13375,
Psd4, Arrdc1, Dph7, Ndor1, Tmem203, Traf2, Phpt1, Bmyc, Camsap1, Ubac1, Lhx3, Gm27196, 0610009E02Rik, Snora17, Surf2, Surf1, Surf4, Stkld1, AA645442, Brd3os, Olfm1, Setx, Rapgef1, ENSMUSG00000048316, Zdhhc12,
Asb6, Tor1a, Gpr107, D330023K18Rik, ENSMUSG00000050592, Uck1, Golga2, Swi5, Naif1, Eeig1, Dpm2, Eng, Fpgs, Sh2d3c, Tor2a, Niban2, Gm13523, Garnl3, Traf1, Hc, Gsn, Glt6d2, Morn5, Ndufa8, Ptgs1,
Strbp, ENSMUSG00000082931, Arpc5l, Scai, Gm13481, Gm13491, Tnfaip6, Nr4a2, Gpd2, ENSMUSG00000054181, Ermn, ENSMUSG00000053472, ENSMUSG00000086603, Marchf7, Cd302, Rbms1, Scn2a, Ttc21b, Nostrin, Myo3b, Gm13631, Gorasp2, Chn1, Atf2, Lnpk,
ENSMUSG00000087205, Haglr, Plekha3, Gm37004, ENSMUSG00000083691, Gm22606, Itprid2, Nckap1, Itgav, ENSMUSG00000081801, Zdhhc5, Nup160, Mtch2, Psmc3, Gm13778, Chrm4, Mir1955, Cry2, Gm10804, ENSMUSG00000085110, Trim44, ENSMUSG00000065683, Eif3m, Rcn1, Katnbl1,
Zfp770, Thbs1, Gm13986, Plcb2, Dnajc17, Zfyve19, Spint1, Chp1, Exd1, Nusap1, Oip5, Gm25857, Rpap1, Capn3, Tmem62, ENSMUSG00000105465, Zscan29, Hypk, Serinc4, Ctdspl2, Mageb3, Eif3j1, ENSMUSG00000104603, Spg11, Sord,
ENSMUSG00000081219, Spata5l1, ENSMUSG00000087017, Dut, Cops2, ENSMUSG00000089480, Ncaph, Snrnp200, 1810024B03Rik, Mrps5, Nphp1, Bub1, ENSMUSG00000093203, Anapc1, Gm14029, Ckap2l, Gm14023, Gm25703, Pdyn, ENSMUSG00000077004, Itpa, Mavs, Gm39938, Prnp, Prn,
ENSMUSG00000081243, Gm26227, Tasp1, Snrpb2, ENSMUSG00000082313, Rbbp9, Dtd1, ENSMUSG00000083014, Naa20, Gm14119, Gm14120, Gm25866, Napb, Cstdc2, Gm14140, Gm23598, Abhd12, Nsfl1c, Fam110a, Tbc1d20, Rbck1, Gm14164, H13, Tpx2, Pdrg1,
Hck, Cdk5rap1, Actl10, Eif2s2, Acss2, Edem2, Eif6, Gm16098, Ergic3, 6430550D23Rik, Cpne1, Rbm12, Gm28036, Nfs1, Romo1, Norad, Dsn1, ENSMUSG00000084113, Src, Ralgapb, ENSMUSG00000087129, Ywhab, Ctsa, Neurl2, Trp53rka,
Eya2, Sulf2, Stau1, Ddx27, Znfx1, Zfas1, Gm25878, ENSMUSG00000098430, Ube2v1, A530013C23Rik, Ptpn1, Ripor3, Gm14236, ENSMUSG00000092849, Gm14250, Aurka, Cstf1, Rab22a, Ppp4r1l-ps, Ppp1r3d, Fam217b, Psma7, Ss18l1, Slco4a1, Fndc11,
Dnajc5, Prpf6, Gm37647, Zfp704, Impa1, Zfand1, Rbis, Gm7132, Sirpb1a, ENSMUSG00000082766, Hps3, Gm43525, Gm43671, Ect2, 1700125G22Rik, Pld1, Eif5a2, 1700112D23Rik, Mynn, Sec62, ENSMUSG00000097786, Ttc14, Ccna2, Il21, Gm43822,
Afg2a, Nudt6, Gm12564, ENSMUSG00000105359, Abhd18, 6430590A07Rik, Elf2, Mgarp, ENSMUSG00000104166, Gm38000, Gm30173, Gm10293, Gm20750, Supt20, Ankub1, Tsc22d2, Siah2, 4930593A02Rik, B430305J03Rik, Dhx36, ENSMUSG00000103905, Ssr3, ENSMUSG00000048916, Gfm1, Rapgef2,
Gm3513, Etfdh, 4930579G24Rik, Map9, Mnd1, Fhdc1, Cd1d1, Etv3, Sh2d2a, Mettl25b, Isg20l2, Iqgap3, Smg5, Slc25a44, Mex3a, Ubqln4, Ssr2, Clk2, Gba1, Mtx1, Dpm3, Ube2q1, 4632404H12Rik, Rab13, Rps27,
Gatad2b, S100a10, Rfx5, ENSMUSG00000084846, Tnfaip8l2, Prune1, Ctsk, Ctss, Gm43436, Prpf3, Gm26594, Sf3b4, ENSMUSG00000097204, H2ac21, Gm15444, Gm20633, Gm42743, H3c13, Gm20628, H2bc18, Txnip, ENSMUSG00000074398, Rbm8a, 6330549D23Rik, Pias3,
Gm22581, Gm42783, Cd160, Gm43121, Cd2, Atp1a1, Sike1, Dennd2c, Gm15471, Phtf1, Phtf1os, ENSMUSG00000106063, ENSMUSG00000104973, Ppm1j, ENSMUSG00000000562, Gm53046, Dram2, Cept1, ENSMUSG00000050179, ENSMUSG00000106426, Gstm5, 4933431E20Rik, Ampd2, Gm12500, Amigo1,
Psma5, ENSMUSG00000085102, Cfap276, ENSMUSG00000105509, Dph5, A930005H10Rik, Cdc14a, Gm26358, Gm43191, Gm19243, Ptbp2, F3, Gm43823, Bcar3, Fnbp1l, Gm43285, Sec24d, Mettl14, Snora24, ENSMUSG00000104960, ENSMUSG00000105550, Fam241a, Gm42630, Cfi, Pla2g12a,
Casp6, Sec24b, Gm43350, ENSMUSG00000106095, Lef1, Lef1os1, Papss1, ENSMUSG00000105595, Bdh2, Slc9b2, Nfkb1, H2az1, ENSMUSG00000105676, Gm43088, Gm19708, Adh5, Metap1, Pdlim5, Gtf2b, Pkn2, 9530052C20Rik, Gm43646, Lmo4, 2410004B18Rik, Dnai3,
Mcoln2, Spata1, Dnajb4, Usp33, Lrriq3, Fpgt, Zranb2, ENSMUSG00000105834, Cfap418, ENSMUSG00000106355, Ndufaf6, Gm11827, Gm11822, Rad54b, Tmem67, Osgin2, Gm11874, Ripk2, Parail, Cpne3, ENSMUSG00000078772, Ggh, Nkain3, Usp45, Mms22l,
ENSMUSG00000083872, ENSMUSG00000081592, Rngtt, Gm11934, Ndufb6, Aqp3, Dcaf12, Gm26084, Kif24, Nudt2, ENSMUSG00000087142, Tln1, Creb3, Gba2, Rgp1, Glipr2, Clta, Melk, Trmt10b, Exosc3, Dcaf10, ENSMUSG00000093185, Shb, Xpa, Trmo,
Hemgn, Coro2a, Gm568, ENSMUSG00000098518, ENSMUSG00000080850, Smc2, Smc2os, ENSMUSG00000083735, Rad23b, Klf4, Tmem245, ENSMUSG00000085654, Ptpn3, Snx30, Slc31a1, Fkbp15, Wdr31, Alad, Cdk5rap2, Ttc39b, Mir491, Ifnb1, Gm13273, ENSMUSG00000054351, Mir31,
Cdkn2b, Tusc1, Gm23443, Plaa, Gm28096, 0610025J13Rik, ENSMUSG00000086096, Gm24468, Gm12801, E130102H24Rik, Plpp3, Cyb5rl, Mrpl37, Yipf1, 4933424M12Rik, Txndc12, Kti12, Faah, Gm12951, Mast2, Ccdc17, C530005A16Rik, Prdx1, ENSMUSG00000086417, Eif2b3,
ENSMUSG00000096280, Tmem53, Armh1, Rnf220, Atp6v0b, St3gal3, Elovl1, Zfp691, Ndufs5, Gm12915, Dnali1, Snip1, Meaf6, Gm12932, Mrps15, Lsm10, Gm12946, Trappc3, Adprs, Ago3, AU040320, Ncdn, Zmym4, Gm12941, Yars1,
S100pbp, Bsdc1, Tmem234, Eif3i, Pef1, ENSMUSG00000084105, Gmeb1, Taf12, Snora16a, Snhg12, ENSMUSG00000105911, Trnau1ap, Ptafr, Smpdl3b, Stx12, Gm13033, Wasf2, Rps6ka1, Dhdds, Crybg2, Zpld2, Maco1, Gm12982, ENSMUSG00000085002, Hmgcl,
Zfp46, Luzp1, C1qb, Zbtb40, Ddost, Pla2g2e, Micos10, Mrto4, Emc1, Arhgef10l, Sdhb, Atp13a2, Necap2, Fbxo42, Epha2, Slc25a34, Gm13059, Tmem51, Tmem51os1, Pramel12, Vps13d, Tnfrsf1b, Mfn2, Plod1, Exosc10,
Mir7023, Gpr157, Gm13091, Vamp3, Phf13, Gm9768, Espn, Acot7, ENSMUSG00000098385, Gm13645, Nphp4, Gnb1, Mib2, Ccnl2, Sdf4, B3galt6, AW011738, Noc2l, Samd11, ENSMUSG00000111895, Krit1, Ankib1, Akap9, Crot, ENSMUSG00000099209,
Gm37153, Tmem243, Gsap, Orc5, 6030443J06Rik, ENSMUSG00000106269, Kmt2e, Srpk2, Hycc1, 1700096K18Rik, En2, Gm43386, Tyms, Ost4, Gpn1, ENSMUSG00000107142, Gm43660, Rbks, Gm43811, Maea, Gm43851, Fam53a, ENSMUSG00000097271, Tmem129, Tacc3,
Nelfa, Nicol1, Htt, D5Ertd579e, Stx18, Gm42711, Bst1, Cd38, Gm16014, Gm42983, Ncapg, 1600023N17Rik, Smim20, Rbpj, Gm43237, Tbc1d1, Fam114a1, Mir574, Smim14, Gm43552, ENSMUSG00000107195, Ube2k, ENSMUSG00000107362, 1700126H18Rik, ENSMUSG00000084108,
Apbb2, Slc30a9, Atp8a1, Gm5108, Gm42569, Txk, Tec, Usp46, ENSMUSG00000072852, Rest, Cenpc1, ENSMUSG00000106282, Cxcl5, Cxcl2, G3bp2, Cxcl10, ENSMUSG00000060183, Gm2673, ENSMUSG00000104955, Bmp2k, Gm9484, Prdm8, ENSMUSG00000089809, ENSMUSG00000088742, Gm19620,
Ptpn13, Gbp10, Gm43302, Gbp6, Rps15a-ps5, Rpl5, Slc49a3, Crlf2, Pgam5, Fbrsl1, Gm42596, Pus1, Pitpnb, ENSMUSG00000099219, Gm27680, Tfip11, Gm43246, Alkbh2, Mmab, Mvk, Gm57857, 2210016L21Rik, Gm13828, ENSMUSG00000086368, Gm14508,
Prkab1, 4933424N20Rik, Suds3, Rfc5, ENSMUSG00000086075, Fbxw8, Spring1, Rnft2, Ddx54, Rita1, Oas3, Gm43069, Ptpn11, Rpl6, Gm26205, Mapkapk5, Ppp1cc, Atp2a2, Gm43541, Ift81, Rnf34, Gm38102, Setd1b, Cfap251, Gm43813,
Il31, Mir7647, Gm43034, Ddx55, Atp6v0a2, Nipsnap2, Tmem248, Gm6598, Sbds, Tyw1, Gtf2ird2, Gtf2ird1, Gm42882, Bud23, Dnajc30, Nsun5, Tmem120a, Polr2j, Sh2b2, Cux1, Vgf, Trim56, ENSMUSG00000106190, Ufsp1, Mir8116,
Pop7, 9130604C24Rik, Zscan21, Cox19, Zfand2a, Mafk, Gm43195, Brat1, Gm43378, ENSMUSG00000105714, Usp42, Eif2ak1, Aimp2, ENSMUSG00000079109, Pdap1, Bud31, Zkscan14, Gtf3a, Lnx2, Polr1d, D5Ertd605e, Flt1, Slc7a1, ENSMUSG00000106899, Uspl1,
Alox5ap, ENSMUSG00000107271, Gm20488, Hsph1, B3glct, 4930500F04Rik, N4bp2l2, ENSMUSG00000107387, ENSMUSG00000097321, Mios, Rpa3, Umad1, Gm45062, Glcci1, Wasl, ENSMUSG00000043340, Gm42547, Zfp800, Garin1b, Chchd3, Bpgm, Agbl3, Wdr91, Nup205, Trim24,
Mir7670, Luc7l2, Gm23010, Parp12, 4930599N23Rik, Tmem178b, Gm26833, Trbv2, Trbv5, ENSMUSG00000102903, Trbv12-1, Trbv19, ENSMUSG00000076477, Trbv23, ENSMUSG00000104326, Trbd1, 9430018G01Rik, Ezh2, Gm44141, Pdia4, ENSMUSG00000094557, Gimap6, Gimap7, Gm28053, Gimap5,
Gimap3, Gpnmb, Igf2bp3, Gars1, Lsm5, Nt5c3, Vmn1r4, Herc6, Vmn1r21, Gm43905, Smarcad1, ENSMUSG00000107968, Vmn1r39, Gadd45a, E230016M11Rik, Serbp1, Igkc, Cd8b1, Smyd1, Rnf103, Vamp8, Sh2d6, Tcf7l1, Mrpl19, Pole4,
Hk2, Gm32591, ENSMUSG00000079511, Ccdc142, Paip2b, Zfp638, Spr, Tprkb, Nat8f1, Dusp11, 4930553P18Rik, Tia1, Mxd1, Anxa4, Gm44152, Nfu1, ENSMUSG00000108120, Cnbp, ENSMUSG00000107798, H1f10, Gm5577, ENSMUSG00000106591, Tpra1, Slc41a3, Gm44105,
Nr2c2, Mrps25, Lrig1, Suclg2, Gm6681, Trnt1, Vhl, Sec13, Atg7, Tsen2, Tmem40, Gm44206, Efcab12, Tmcc1, Tmem72, Zfp637, Zfp239, Ankrd26, Wnt5b, Il17ra, Atp6v1e1, Bcl2l13, Gm15856, Usp18, Foxj2,
Gm26826, Gm43971, C1ra, C1s1, Spsb2, Cops7a, Tapbpl, ENSMUSG00000101162, Akap3, Ccnd2, Cracr2a, Klrb1f, Gm47861, Olr1, Klrd1, Klri2, Gm44958, Smim10l1, Gm17088, Ddx47, Gprc5a, Emp1, Wbp11, BC049715, Spx,
St8sia1, ENSMUSG00000087277, Gm44428, Caprin2, ENSMUSG00000107985, Ndufa3, Cnot3, Ppp6r1, Gm44878, Kmt5c, Gm24537, Ube2s, Zfp524, Fiz1, Gm44973, Zfp787, Gm45841, Gm36371, ENSMUSG00000109080, Zfp582, Gm16306, Smim17, Zfp954, Gm44697, Zfp773,
Zfp551, Zfp606, ENSMUSG00000109594, Zscan22, Zfp324, Zbtb45, Ube2m, Kptn, C5ar1, Tmem160, Ap2s1, Slc1a5, Ppp5c, Irf2bp1, Fbxo46, Opa3, Vasp, Mark4, Bcam, Gm26600, Pvr, ENSMUSG00000090075, Zfp93, Zfp61, Pinlyp,
Xrcc1, Gm4598, Rabac1, Pou2f2, Pafah1b3, Dmac2, Gm15570, Sertad1, Map3k10, Zfp59, Gm44710, Paf1, Med29, Pak4, Fbxo27, Sirt2, Nfkbib, Gm44702, Rasgrp4, Ggn, Psmd8, Sipa1l3, Zfp940, Gm26554, Zfp27,
Mir7668, Zfp74, Zfp82, Zfp146, Gm5113, Tbcb, Polr2i, Wdr62, Alkbh6, Psenen, U2af1l4, Gm49396, Fxyd5, ENSMUSG00000099536, ENSMUSG00000104113, Gm12758, ENSMUSG00000086526, Gm45096, Pdcd5, Pop4, Gm28453, Zfp939, ENSMUSG00000046372, Zfp788, Zfp141,
Zfp975, Klk9, Klk8, Klk1b1, 1700028J19Rik, 2410002F23Rik, Gm28496, Shank1, Josd2, Pold1, Napsa, Akt1s1, Tbc1d17, Mir707, Irf3, Bcl2l12, Scaf1, Prr12, Mir150, ENSMUSG00000110279, Dkkl1, Slc6a21, Ftl1, ENSMUSG00000110350, Bax,
Ntn5, Gm45444, Kdelr1, Tmem143, Syngr4, ENSMUSG00000109673, Sergef, Gm5331, Tmem86a, Gm45474, Gas2, Herc2, Gm34121, Gm18453, Ube3a, Gm32633, Mphosph10, Mcee, Nsmce3, Tm2d3, Selenos, Gm45081, Lrrk1, Mef2a, 4833412C05Rik,
Pgpep1l, Gm44686, Klhl25, Mrps11, Mrpl46, Fanci, Polg, ENSMUSG00000108599, Ticrr, Rccd1, Furin, Crtc3, Iqgap1, Gm45718, 2900076A07Rik, Efl1, Saxo2, Mesd, Gm49493, Tmem126a, Gm44907, Ankrd42, Gm37008, Gm44633, Kctd14,
Ints4, Gm44507, Arrb1, Gm44551, Xrra1, Relt, Arhgef17, ENSMUSG00000110239, Folr1, ENSMUSG00000093388, Rhog, Or52b3, Or51f5, Or52z1, Or51a10, Trim34a, Trim30d, Gm45885, Taf10, Mrpl17, Gm44857, Or2ag2b, ENSMUSG00000109861, Olfml1, Or5p51,
Rpl27a, Snora3, Gm45819, Swap70, Gm45614, Cyp2r1, Pik3c2a, ENSMUSG00000108461, Nucb2, Rps15a, Gm45155, Thumpd1, Rexo5, Eri2, Uqcrc2, Gm45112, ENSMUSG00000109036, Ubfd1, Ears2, Tnrc6a, Lcmt1, Kdm8, Sbk1, Nfatc2ip, Tbx6,
Mvp, Maz, Mylpf, Tbc1d10b, Sephs2, Gm44729, Zfp768, B130055M24Rik, Rnf40, Cfap119, Zfp629, Ctf2, Fbxl19, Stx4a, Pycard, Gm45205, Rusf1, ENSMUSG00000084964, Bag3, Chst15, Gm10584, Eef1akmt2, Bnip3, Gm16201, Spef1l,
Adam8, Zfp511, Tubgcp2, Msx3, Or13a18, Sirt3, Psmd13, ENSMUSG00000110355, Sigirr, Irf7, Pnpla2, Polr2l, Lsp1, Mrpl23, Ccnd1, Stxbp2, Trappc5, Gm45231, Cd209a, Map2k7, Gm49320, Snapc2, Ccl25, Elavl1, Efnb2,
ENSMUSG00000040467, Arglu1, Mir7654, Abhd13, ENSMUSG00000085573, Cars2, Tubgcp3, Slc9d1, Dcun1d2, ENSMUSG00000107742, Erich1, ENSMUSG00000074461, Mcph1, Gm10060, 6820431F20Rik, 2610005L07Rik, Atp7b, Alg11, Gins4, ENSMUSG00000084543, Ddhd2, Gm17484, Fnta, Gm45413, Rnf170,
Hook3, Gm45692, Gm31898, Zfp703, Plpbp, ENSMUSG00000091154, Brf2, Gm45267, Tex15, Rbpms, Mfhas1, Prag1, Gm16192, Cenpu, Ing2, ENSMUSG00000074357, ENSMUSG00000110289, ENSMUSG00000110419, Mfap3l, ENSMUSG00000109930, ENSMUSG00000109797, Hpf1, Ddx60, Gm45418, ENSMUSG00000110157,
Zfp930, Zfp781a, Gm10033, Zfp963, Gm20422, Rfxank, Upf1, Isyna1, Ssbp4, Lrrc25, Ifi30, ENSMUSG00000110575, Mast3, Rpl18a, Ocel1, Tmem221, Pgls, Gm45735, Hsh2d, Med26, ENSMUSG00000093276, Mcm5, Mmaa, ENSMUSG00000097174, ENSMUSG00000094594,
Usp38, Rnf150, Scoc, Gipc1, Ddx39a, Adgre5, Rfx1, C330011M18Rik, Mri1, G430095P16Rik, Gadd45gip1, Junb, Fbxw9, A230103J11Rik, ENSMUSG00000110386, Dnaja2, Lonp2, Gm6658, Rbl2, Gm45666, Lpcat2, ENSMUSG00000109669, Nudt21, Ogfod1, Psme3ip1,
Rspry1, Got2, Dync1li2, ENSMUSG00000110630, ENSMUSG00000064494, Fhod1, Slc9a5, Tppp3, Carmil2, Slc12a4, Dpep2nb, Dus2, Ddx28, Smpd3, Sntb2, Pdf, Nfat5, Mir3108, Atxn1l, Cmtr2, Vac14, St3gal2, Ddx19b, Wdr59, Zfp1,
Gabarapl2, ENSMUSG00000088428, Dynlrb2, Gcsh, Hsbp1, Mlycd, Mbtps1, Taf1c, Gm38379, Mir7687, ENSMUSG00000097812, Slc7a5, ENSMUSG00000074052, Zfpm1, Piezo1, Trappc2l, Galns, A530010L16Rik, ENSMUSG00000065915, Rpl13, Vps9d1, Zfp276, Taf5l, Arv1, Ttc13,
Fsaf1, Gnpat, Disc1, Map10, Ntpcr, Coa6, Gm31718, Alkbh8, Mmp1a, Tmem123, Cfap300, Maml2, 1700019J19Rik, Gm47321, Gm47319, Fut4, 1700012B09Rik, Gm47154, ENSMUSG00000059658, Med17, Taf1d, Zfp266, Fbxl12, S1pr2, Atg4d,
Qtrt1, Gm16853, Carm1, Spc24, Gm48478, Gm48652, Septin7, Gm25346, Vps26b, Ncapd3, Zbtb44, Aplp2, Gm38292, ENSMUSG00000099025, Gm25630, Hyls1, Pate2, Gm10177, Ccdc15, Robo3, Gramd1b, ENSMUSG00000111189, Hspa8, Gm48710, ENSMUSG00000086360,
4930546K05Rik, Tbcel, Arhgef12, Oaf, H2ax, ENSMUSG00000105072, Gm48853, Hmbs, Hyou1, ENSMUSG00000111088, Ddx6, Tmem25, Gm48702, ENSMUSG00000111082, ENSMUSG00000111241, Ube4a, Cd3e, Gm48720, Cep164, Sidt2, Pafah1b2, Rexo2, Gm5617, Rbm7, Dlat,
Fdxacb1, Cfap68, Gm25558, Mir34b, Mir34c, Gm47828, Pou2af3, Gm47957, Npat, Atm, Rab39a, Nrg4, Tmem266, Etfa, Gm7435, ENSMUSG00000076281, Mpi, Edc3, Islr2, Pml, Cd276, ENSMUSG00000103486, Nptn, Adpgk, Bbs4,
Pkm, Gm20275, ENSMUSG00000095956, Paqr5, Glce, Cln6, ENSMUSG00000094201, Ints14, Hacd3, Mtfmt, Spg21, Snx1, Gm15563, Aph1c, Gm17098, Bnip2, Gm28731, Myo1e, Rnf111, Adam10, Polr2m, ENSMUSG00000104432, Tex9, Gm44503, Dnaaf4,
ENSMUSG00000096559, Mapk6, 4933433G15Rik, Mei4, Gm29164, 4930554C24Rik, Gm48832, Tpbg, Dop1a, Syncrip, Snhg5, Zfp949, Trim43a, 9430037G07Rik, Bcl2a1a, Plscr2, Gm47168, Tfdp2, Rnf7, Rasa2, C430002N11Rik, Faim, Cep70, Gm38327, ENSMUSG00000111258,
Il20rb, Msl2, Gm37953, Cep63, Anapc13, Cdv3, Nphp3, Gm33054, Gm28305, Acp3, Abhd14b, Rrp9, Rbm15b, Manf, ENSMUSG00000090207, ENSMUSG00000102324, Apeh, Rhoa, Tcta, Klhdc8b, Ccdc71, Qars1, Impdh2, Dalrd3, Wdr6,
Celsr3, Uqcrc1, Cdc25a, Mir6236, Scap, Ptpn23, Kif9, Klhl18, Setd2, Gm35715, Prss44, Fam240a, Ccrl2, Lrrfip2, Clasp2, Gpd1l, ENSMUSG00000098127, ENSMUSG00000111398, Gm45897, Plcd1, Wdr48, Gm2449, Gm49427, Xirp1, Cx3cr1,
ENSMUSG00000111792, Ulk4, ENSMUSG00000110863, Gask1a, Ano10, Gm47126, Tcaim, Slc6a20b, Ccr9, Slc6a20a, Gm17200, Lztfl1, Ccr2, Syp, Pim2, Gm6787, Psmb7-ps2, Rbm3, Rbm3os, Bcor, 1810030O07Rik, Cask, Gm23628, Usp11, ENSMUSG00000092838,
Zfp182, Zfp300, Lonrf3, Nkrf, Thoc2, Firre, Htatsf1, Cd40lg, Eola1, Mamld1, Gdi1, Fam50a, ENSMUSG00000015290, Slc10a3, G6pdx, ENSMUSG00000065935, Dkc1, Gm23454, Pola1, Zfx, Gm9051, Cxcr3, Ercc6l, Phka1, ENSMUSG00000098262,
Pgk1, Taf9b, Gm9200, ENSMUSG00000082939, Gm14882, Gpr174, Chmp1b2, Tent5d, Tasl2, Cenpi, Armcx6, Fam199x, Prps1, Nxt2, Vcf2, Maged2, Nbdy, ENSMUSG00000109128, Sat1, Prdx4, ENSMUSG00000087505, Phka2, Piga, Fancb, Mospd2,
Gemin8, Gm15232, Hccs, Gm15246, ENSMUSG00000086695, Eif2s3y
